Organism: Xenopus laevis
Source: Gene Ontology annotations
Aspect: molecular function
Evidence codes: IEA electronic annotation; ISS sequence or structural similarity

Genes annotated directly (1):
- enosf1.S (enolase superfamily member 1 S homeolog): enables, IEA; ISS

GO term: L-fuconate dehydratase activity
Catalysis of the reaction: L-fuconate = 2-dehydro-3-deoxy-L-fuconate + H2O.
Identifier: GO:0050023
Synonyms: L-fuconate hydratase activity
Parent terms: is a hydro-lyase activity
